SOX21-AS1 (Homo sapiens): relations recorded in curated interaction databases

SOX21-AS1 interacts with DDX39A (BioGRID) [PMID 32393512]; USP10 (BioGRID) [PMID 36335356].